toxic pneumonitis
Mus musculus, Alliance of Genome Resources disease annotations

A pneumonia that is an acute inflammation of the lungs induced by inhalation of metal fumes or toxic gases and vapors. It is a sentinel health event (occupational) associated with exposure to ammonia (refrigeration, fertilizer, and oil refining industries), chlorine (alkali and bleach industries), nitrogen oxides (silo fillers, arc welders, and nitric acid industry), sulfur dioxide (paper, refrigeration, and oil refining industries), cadmium (processors and cadmium smelters), trimellitic anhydride (plastics and organic chemical synthesis), and vanadium pentoxide (boilermakers). The two types of pulmonary agents are central and peripheral. Central pulmonary agents, for example, ammonia, are water soluble irritants that injure the upper airways. Peripheral pulmonary agents, for example, phosgene, NOx, and PFIB, are slightly water soluble irritants that injure the alveolar-capillary membranes. Chlorine has both central and peripheral effects.

Identifier: DOID:551
Synonyms: acute chemical fume pulmonary edema; acute chemical pulmonary edema
Parent terms: is a pneumonia
Evidence codes: IEA electronic annotation

Associated genes (12):
- Cxcl2 (C-X-C motif chemokine ligand 2): marker via orthology, IEA based on Cxcl2 (Rno)
- Ccl5 (C-C motif chemokine ligand 5): implicated via orthology, IEA based on Ccl5 (Rno)
- Il10 (interleukin 10): implicated via orthology, IEA based on Il10 (Rno)
- Il6 (interleukin 6): implicated via orthology, IEA based on Il6 (Rno)
- Cx3cl1 (C-X3-C motif chemokine ligand 1): implicated via orthology, IEA based on Cx3cl1 (Rno)
- Selp (selectin, platelet): implicated via orthology, IEA based on Selp (Rno)
- Cxcl1 (C-X-C motif chemokine ligand 1): implicated via orthology, IEA based on Cxcl1 (Rno)
- Tnf (tumor necrosis factor): implicated via orthology, IEA based on Tnf (Rno)
- Cxcr2 (C-X-C motif chemokine receptor 2): implicated via orthology, IEA based on Cxcr2 (Rno)
- Ccl2 (C-C motif chemokine ligand 2): implicated via orthology, IEA based on Ccl2 (Rno)
- Cxcl3 (C-X-C motif chemokine ligand 3): marker via orthology, IEA based on Cxcl3 (Rno)
- Vcam1 (vascular cell adhesion molecule 1): implicated via orthology, IEA based on Vcam1 (Rno)
